FBXO30 (Homo sapiens): relations recorded in MSigDB transcription factor motif sets

FBXO30 has its expression controlled by ESRRA; JUN; MAFG; NFE2; NFE2L2; RORA.